SIN3B (SIN3 transcription regulator family member B) (part 3 of 3)
Homo sapiens, GTRD 20.06

Method: at least one ChIP-seq meta-cluster of the factor in the promoter, -1000 to +100 bp from the transcription start site

Bound genes, continued:
IQGAP2 GOLGB1 GATD1-DT NFAT5 KANSL1-AS1 SECISBP2L GNAI2 LINC00680 AQR ENSG00000270316 LINC00933 LRRC1 MASTL PPM1G REV1 ECE2 IMP3 SPECC1L SMG8 DTYMK DCP1B FUCA2 POC1A CCDC163 ZNF217
PSMC3IP MRPS22 ZKSCAN4 RHNO1 ANO8 SELENOI AC134772.1 FTH1 GPC1-AS1 TGM2 MBNL1 CSAG4 CNST FAF2 RER1 ING1 ENSG00000256407 NUTM2A-AS1 ZNF576 RAE1 PEDS1 SGCE ATXN2-AS MRM2 RPS26
STIP1 HS6ST1 ENSG00000267228 ENKUR DNAJB13 RHOF METTL3 ABHD4 DBF4 TEDC1 POLR1G AARS2 MRPL47 PSMB1 GLE1 CREB3L4 SNORD25 ASF1A ENSG00000255267 ING3 ATP6V1G2-DDX39B PPT2-EGFL8 HS2ST1 LYSMD1 SDF4
ARL8B ARFIP2 PEX13 XKR9 ENSG00000228065 MSH6 HSPA1B PNRC1 AMDHD1 PITPNA-AS1 CHD7 PSMD7 ZBTB41 ZYG11B SNORD48 PIP4K2A NFX1 TBP ZNF100 ZNF271P UBE2G1 KIF23 SET SCFD2 CARS1
STX7 TASP1 PABPC1 LOC124903667 ENSG00000267282 WIPF3 FAM86HP EDC4 JMJD4 DCAF12 GNG7 RBM4 NUP93 ADRM1 UBAC2-AS1 AL139288.1 CCNE1 ENSG00000231770 ENSG00000235354 LINC00886 UTP11 INCENP ADGRE3 ENSG00000228288 PDZD8
TRAPPC10 CDC42BPA FITM2 SLC7A5 CLCN7 TP53INP2 LIAT1 GTPBP2 ZNF639 TNPO3 MKRN3 SYT7 DNAJC19 NOP9 ENSG00000279140 DIS3L2 ENSG00000267740 PTPMT1 AP2B1 ALKBH8 STOML2 ENSG00000230647 GHDC KAZALD1-DT ATP6V0D1
CES3 BOLA3 RPS3A CPB2-AS1 DRAP1 NUP153 FAM149B1 CORO1C LGMN ADD1 DHX32 KIF23-AS1 AP3B1 MORC3 PPM1B ENSG00000229931 KCTD9 BX323046.1 PLK3 ZNF706 PXN-AS1 SNX11 TMEM39A SMCR8 NDUFV1
MAP3K11 MGME1 CCDC186 DRG1 ARHGEF11 RHOC UVRAG ENSG00000257921 RNU6-9 H2AZ2 MIR7845 PIDD1 RAD17 ENSG00000275198 CEMIP2 GGPS1 SNHG16 PPP1CB CCDC34 ENSG00000223745 RAB10 GNB2 ITFG2 CPEB1-AS1 ZDHHC6
GDI1 DYNC2I1 TRPC4AP PSMA3-AS1 FBXL9P ZFAND5 AC092143.2 ENSG00000215158 PTEN MEX3C DCPH1 BRWD1 RMDN2 FAM114A2 TTC12-DT ZCCHC10 EHHADH ESF1 SLC38A6 HSD17B10 GIN1 TAOK3 MESP1 FBXO36 SORT1
TRMT5 MSL1 TMEM181 HPS6 MAMSTR GNPAT ISCU PNPLA2 UBE2Q2P1 RPN2 ENSG00000260219 SPICE1 NDUFV2-AS1 CCN1 GTF3C1 POFUT1 GMDS-DT ARFGEF2 SBNO1-AS1 FKTN NAT9 RNMT NOC2L POLR3A DAZAP1
MIR3913-1 TTLL1 TUBB3 SETDB1 CDKN2D SH3GL1 CLPTM1L LDAH RAD18 NECAP1 ENSG00000223478 CDC25C ESYT2 POLDIP3 ZNF350 ANKRD42-DT CYC1 CUL1 PSORS1C1 HAUS7 FAM78B MAPK8IP2 SNRPD1 RDM1P5 MRPS18A
SAXO2 CFAP298 MIR301B UBQLN1-AS1 RPS6KB2 TBC1D15 RNF185 KCTD10 CIMIP5 ZCRB1 RNF144A B4GALT7 ANKIB1 SNORD95 DUT MSH3 HMMR ANKRD24 CYTH2 SNRPC PMF1-BGLAP ERMAP MKRN1 TRIM65 SNORD46
HARS1 PAXBP1-AS1 ZNF736 CCAR2 RNU12 CCT6B GRINA MRGBP PPP1R15A UBXN2B DEPP1 GINM1 VPS11 SUDS3 Z94721.1 SLC24A1 LIFR NCOA7 BAZ2B AC233992.3 PALS1 HEATR1 UBE2O DDIAS SLC38A4-AS1
SLC36A1 STUB1 IK MECR SNRPF TRIP10 ENSG00000180385 C2orf68 CFAP57 ACYP2 HEMK2 PPIL3 ADPRM ENSG00000258311 LIN7C GTPBP3 RPL37 TM9SF4 DEK GUF1 PLEKHF2 RNASEH2C HDAC5 HGFAC MRPS18B
EEF2KMT PHF12 SLC60A2-DT FABP5P3 ZBTB40 MAP3K13 FO704657.1 SPPL2B TYSND1 COA4 HSPB9 UBQLN1 ENSG00000224043 LINC01169 AL645941.3 ZNF292 KLHL42 UQCR10 PMEPA1 MYRIP TLL2 ERCC6L2 RBM18 BCKDHA MPHOSPH10
ENSG00000233396 HSD17B7P2 LOC105377134 CTSA MC5R SPAG16 ENSG00000258957 ENSG00000215154 APOOL BZW1 ENSG00000249650 MED22 G2E3 GON4L C22orf39 NOP10 TSACC AC020910.5 SARS1 ENSG00000230185 TMEM67 ENSG00000282907 DUSP1 TUFM ABRAXAS2
CIC TSPAN10 ZNF773 ARMC12 VPS36 ENSG00000227398 ZNF425 ZNF783 MDM4 STRN3 ENSG00000250938 MTHFSD ZNF383 UBE2F-SCLY ZSCAN25 TP53I3 FUZ RPL8 SLU7 TRIM29 B3GALT9 CENPL DNPH1 MIR933 COQ3
RPS12 SKA2 C4orf33 SQLE C5AR1 PTPN12 LRP6 TYW3 NDUFV1-DT ACSL3 SREK1 SMC2 AAMDC PIGQ SNRPD2 ARRDC2 UFD1-AS1 CFAP61 UBA2 GINS4 RDM1 GINS2 ARK2N CEP192 CTDSPL2
TAF2 RUNDC3B DHCR7-DT MTF2 MYBL2 ASB13 TUT1 ENSG00000214347 ETV2 AC087289.2 RPP30 CCDC85C SNORD104 FHOD1 CDK17 COQ4 DTD1 THUMPD3-AS1 ATPAF2 PSMG3-AS1 ABHD18 KLHL11 PLK2 DNAJC24 LOC115308161
MYL12-AS1 PPP1R15B MARCHF7 CSNK1D THBS3 SRRD ADAMTSL5 ACTR5 LOC100288637 CIZ1 TPK1 ENSG00000226819 LINC01134 ATM DLG4 EFCAB11 SAP30 DDB2 OST4 BCKDK USP28 GEMIN7 AC025165.5 CHKB-DT TAF6
TFIP11-DT KCNH1 PARPBP MRPL51 PCLAF AC090607.5 SGPL1 EEF1E1 LATS1 IDH1-AS1 COL6A4P1 ENSG00000258457 RPS27 SNRPB2 TMEM127 RPL18 SMNDC1 SMIM26 SNF8 ENSG00000267110 ENSG00000270177 GTF2H2C NSD2 PARP2 RPS21
ZNF407-AS1 EEF1D AC084082.1 ENSG00000214439 HIGD2B ZNF252P SOS1 MAGEA8 MYL12B GID4 CDPF1 PRRC2A STK17A DTWD2 EBNA1BP2 EXOSC10 POLR2K LRRC57 MYO1B LOC124902860 LLGL2 CEP89 CDK7 ENSG00000259347 TCP1
ENSG00000272894 UBXN2A MTLN NUMBL NXT2 FAM120B PUM3 LSM5 ANKS1A AC133919.2 NUDT6 RC3H1-DT PRPSAP2 RPL21 ENSG00000248334 RPS8 FNDC4 GFI1B RFFL SSR4P1 TMSB10 UQCRFS1-DT MIR4999 TAOK1 CISD1
RNVU1-31 C11orf68 WDR26 EXOSC2 SGO1 MRPL22 NOXA1 DHX40 AC093503.1 XPA RTF2 STK17B BRPF1 GFM2 TUBB4B SLC30A6-DT ACAA2 LOC124901582 SNORD58B PIK3IP1 ENSG00000228702 HERPUD2-AS1 IDE PTBP1 USP2-AS1
VPS4B KIAA0586 TFIP11 SNAPIN GTF2H3 B9D1 CCDC150 RBM6 KLHL12 ENSG00000111850 CCAR1 SSBP4 BAD CHCHD2 PARK7 ANAPC4 XXYLT1 ZNF500 MRPL43 DOLK NEDD4L TMEM165 SF3A2 SIN3B AL161772.1
STAU1 TEX55 CCNA2 GLS AP3D1 APAF1 SMPD3 PPP2R2D AC004233.1 CENPN AC145285.3 INTS11 MIR5787 PIERCE2 TLCD5 ZC3H3 LOC105371083 LUC7L2 KLF10 DPY19L3-DT STIL AC092119.3 UACA PPP5D1P ZNF260
TRAM2-AS1 NAF1 GTF2A1 CEP112 GPS1 KIF11 ST3GAL3 DAGLA BIRC6 OXSR1 ZNF821 SON ENSG00000269307 RPS18 RBBP9 SLC25A16 ISG20L2 CPLX2 KCNC4-DT ENSG00000223797 DMTF1 TIGD7 ENSG00000256861 C16orf95 VPS45
FUBP1 HCFC2 SYMPK AMOTL2 ANKRD11 CEP128 TLN1 THOC1 IGFLR1 BLOC1S5-TXNDC5 BMS1P4-AGAP5 EXD2 VIPAS39 SIPA1L1 CFAP119 P4HA1 DGKE AP001178.1 EIF5 CEP57 EIF4E2 AC118553.1 CBX4 GSR CTSD
NMRAL1 LATS2 XRCC3 NCDN SEC24C DCTN6-DT AC022613.2 EXTL3-AS1 HTR7 USF2 ARMC6 MXD4 CAPN1-AS1 NDUFAF7 CRIM1-DT EXO1 DYNC2I2 DHX33 ASPM SPC24 ENSG00000279799 PFDN4 ENSG00000232202 TRIP12 ADK
USP7 GTF2F2 NDUFAB1 RHPN1-AS1 NAALADL2 ZNF169 CCDC57 SCRN3 POLR1HASP CNP PRPF19 CYB5D2 MLH1 KLHL7 REXO1 XAB2 NUF2 PLXDC1 ARRDC3-AS1 ZMIZ1-AS1 NDUFA11 ARB2A TAS1R1 RRS1 SLF1
FRG1HP OLFML2B C16orf46 PKN1 MYBL1 EIF4A1 SLC25A51 SSRP1 CCDC124 MAGOHB APBA3 MAP2K4 ENSG00000262728 ENSG00000268889 BMS1P4 TMEM245 HSPA5-DT ENSG00000203441 NR1H3 CDK2AP1 SLC38A10 SRBD1 PDK2 TALDO1 SFT2D1
SHPK CWC22 ENSG00000231856 NR2F1-AS1 CFAP43 YRDC TOR1B NMT1 ARAP1 ZBTB43 NEDD8 GLUL RTN4IP1 AGPS-DT GNMT CSTF1 MED6 SLC4A7 LRP12 ENSG00000268858 ARVCF YTHDC2 GTF3C5 MRPL39 ARID2
PDXK NDUFA13 RHPN1 AL357314.1 DKFZP434A062 ENSG00000260669 CISD3 STARD7 CTSB PFN2 ENSG00000280778 PLEKHM3 TMEM134 TBC1D2 ENSG00000260342 HM13 RFX2 PHIP AC090844.2 KCTD6 DCDC1 GUSBP11 ZNF251 CEP95 MGAT4B
FAM187A SEC62 DUT-AS1 ENSG00000258539 BET1L VAMP4 ZNF594 EPS15-AS1 EIF2A ENSG00000269961 LMBRD2 MTREX PNRC1-DT ENSG00000227671 AKAP3 HDLBP MEF2A TCF7L2 FIRRM PLEKHA7 SMARCD3 ENSG00000259053 TFEB POGZ UQCRC1
DCAF13 NDUFA5 TENT4A BUD31 UXT ZNF652 CTCF TEX22 ENSG00000235790 LRCH4 AHCTF1 ERGIC2 TRAM2 STX5 DERL2 ENSG00000278050 SYP TMEM9B MARCHF9 KCTD20 ENSG00000255236 TWF1 YJU2 PWP1 PARN
ARMC7 CCHCR1 SYS1-DBNDD2 ENSG00000256500 ENSG00000262879 COQ7 GFPT1 AC010997.3 SLC37A2 PSMD13 ZNF805 ENSG00000223635 OS9 AARSD1 MIR7-3 AAAS Metazoa_SRP DHRS12 RGP1 MCM7 CMTR1 DMWD SMG1P1 NCLN FNTB
MED13 MAGOH-DT BRD3OS CCDC25 YBEY FUS ODAD4 PEX14 ENTPD3-AS1 TMEM232 CAPN5 TCEA1 GPR162 ESRP2 PIN1 COMMD1 AHCYL2 MDH1B CRIP2 ENSG00000259788 NCAPG DBR1 TMF1 CHCT1 NTHL1
ENSG00000282381 ATP9B ENSG00000266036 ERF UNC50 MTRF1 LRRC51 PRKAR2A-AS1 H1-10 ANAPC2 THAP9 RBM15-AS1 CDC37 ZNF564 HNRNPL HEMK1 RTRAF PAIP1 RPLP0 PTGES2 HAUS5-DT ZNF341 ENSG00000266969 NOL12 UHRF2
TMEM208 LYRM1 SERPINA6 RNU6-1276P CDCA8 MRPS15 DZANK1 BIRC5 TIMM17A ACAD10 ZNF689 E2F8 PSPH MIA2 NUP54 METTL14 DIS3L-AS1 DDX21 MSANTD2 CASP10 DENND6B MRPS25 PSMC4 TBX6 LEPR
HDAC6 EGLN3 NELFA NMNAT1 ZNF646 HSD17B12 SHOC2 MARK3 CCDC137 MIR3659HG SNAI3-AS1 CCND3 ENSG00000261832 SF3A1 FKTN-AS1 AC114488.3 ENSG00000261420 SPRYD7 SNRNP25 HBQ1 DDAH2 PTPRU UBE2H LIX1L-AS1 RELN
ENSG00000164053 ACIN1 NT5C RN7SL3 PIGL ARSG RBM7 PRKAR1A TNFAIP1 RPS20 UTP15 DPP7 NLE1 TCF19 EIF1AD ENSG00000272273 NKAIN4 GAS5 INTS4 RANBP2 ATP11A ASH1L GTF2IRD1P1 PPHLN1 SYF2
PRMT5-DT GABARAP SUGCT SLC71A3P INKA2 XRN2 SCAF11 MAP3K4 ARL6IP4 NIP7 DROSHA NOC3L CFAP69 AHSA1 SBNO2 AGPS BCCIP ADAT2 ERCC6L SP4 VPS37A ZNF605 LRWD1 CYB5D1 ENSG00000260565
TMEM50A ITSN1 NDUFAF4 CILK1 MED21 C9orf43 EXOC1 MCPH1-DT ZNF384 DDA1 DTWD1 AC104564.2 TGFB1 HIVEP1 DNAJA1 PTPN1 C12orf76 ING2 ALG2 ENSG00000140650 COX4I1 PNKP EIF3G ST7L FAM78A
MLLT6 OCRL TPX2 ZBTB45 CLK3 KLHDC3 ENSG00000184220 ENSG00000244879 TSR2 SNRPE USP19 SMPD4 RPS7 AL359878.1 BAP1 EARS2 ALDH4A1 SIRAL1 SKP2 SRRT CEP295 MAP4K1 ENSG00000228265 ENSG00000237753 TRAPPC9
ZNF585B XPO4 CTDSP1 ZNF107 EFL1 AC084018.2 SNORD101 QTRT2 AL359182.1 XPC TIGD1 TZMP1 ATXN7L3 ATP5PF BRCC3 ACTR6 PNPLA8 TMEM256 GEMIN5 AVPI1 SLC16A3 HSF2BP MIR4470 HCG18 C18orf54
DERL1 RARS2 RPL7L1 HECTD4 TXNDC9 PMEL ZNF57 EOLA2 PABIR1 FAM32A SLC2A4 DLL1 ZEB1-AS1 SFR1 FAM86FP C1orf159 RASAL2-AS1 RTCB CEBPZ AC011466.1 SLC33A1 NUS1 RUSF1 UPF2 CFAP68
ENSG00000227589 ZNF582 SNORD1C NCOA2 ENSG00000188002 UBL7 ZNF460-AS1 STOML1 ENSG00000255513 GPR137 SPAG8 PUM2 TMX2 FANCM SEPTIN1 EP400 NIBAN2 GTF2B SF3B3 RAP2A CNTN2 GTF3A LAMTOR5 CKAP2L AAMP
ENSG00000263307 PTDSS2 SH3BGR TIMM44 RNF44 MRPL38 MIR6781 KDM1A ZNF212 VPS13B-DT MDP1 MBTPS2 ATMIN ENSG00000242337 CT45A1 RAB17-DT RPPH1 NUDCD3 NTAN1 ENSG00000257767 ZNF554 PPWD1 STX10 ENSG00000234494 MAD2L1BP
DIAPH1 PPP3CA TAMM41 SKIC8 TPI1P2 AC098934.4 ZNF529-AS1 WWP2 PHLPP1 EPRS1 ATIC KIN CRLF3 TMUB1 MRPL54 NME1 ENSG00000230124 WDR20 IKZF1 TTC17 RPP14 PPP1R12A ZDHHC16 CCNJL TIMM50
ARL4A KHK ENSG00000282278 PAF1 FAM199X GNAI3 KRT8 DDX39B ZNF407 GIHCG ENSG00000170919 USP36 ENSG00000255045 KIFC1 TBC1D19 ENSG00000278963 ENSG00000245322 ARL8A HERPUD2 PIP4K2B AP5Z1 VAMP3 GOLGA1 PATL2 ZNF623
MYB PFKM NKIRAS2 IQGAP3 KHDRBS1 TELO2 ARL4C SAP130 TMEM216 VPS25 CYB5R4 VPS39 AL049597.2 TRIM25 MEAF6 NUTM1 SAMD11 C1D ZNF317 TPR EPOR ECHDC1 PTPDC1 TMSB4XP4 CYSRT1
USP32 ENSG00000272721 THADA C1QBP MTFR2 ZNF257 TERF2 TARS2 ADORA2A ZNF165 FBXL18 MIR1538 PARGP1 LOC124901405 CUEDC2 AC011481.1 PARL MFNG PCNX1 USP30 SEC61G PSMA7 GVQW3 INO80B-WBP1 DESI1
PDF RBM28 KIF18A BRAF NDUFAF5 ADIPOR1 AFG3L2 SLC25A38 ZNF74 CDIPTOSP UBE2C ALKBH3 SCARNA17 TSFM PTRH2 PCSK4 TONSL BMP8B TUBGCP6 CEP63 PITPNB RELT YIPF3 KIF21B VPS33A
SCARB2 THAP4 POLE3 IL17RE SHB ENSG00000270024 GPX3 NUBP1 FAM171A2 FGF22 TIPIN LINC02709 ZNF230-DT DGKA AIG1 CSE1L ELOVL2-AS1 ENSG00000268107 AC005486.1 H3C4 MRPS23 RPS23 MED16 METTL5 CHCHD5
PKMYT1 NUMA1 SCMH1 TMEM62 NEK10 ANKZF1 VPS28 RPL13 LCMT1 TP53 SAAL1 ELF4 MTERF1 SMIM15 COPRS RPS10 CDC20-DT RPS21-DT DHODH H2BC17 PDPK1 CCDC144NL BRD9 SELENOF RTEL1
MED29 PPP1R12C TEPSIN LRP4-AS1 ATG16L1 NUP50 RPL13A MAEA ATP6V1C1 TRMT44 IRF1 COTL1 YWHAQ HNRNPR AL034428.1 COL1A1 ENSG00000105793 AKR7A2 U2SURP-AS1 PRPF38B LINC01101 RNF114 NCOA4 CHD9 POLG-DT
SND1 GPATCH4 AL118558.3 NARF-AS2 TTLL4 ATP6V1G1 ECT2 WDR62 DHX16 ELOC NDST1 LARP4B ENSG00000253582 B4GALT5 TSEN54 DNAJB6 DMPK SRPK2 THBS4 SCAF8 TMEM11-DT AC026191.1 ENSG00000283352 PAXIP1-DT MAPKAPK5-AS1
EXOSC5 SERTAD2 OIP5 PPA2 ZNF43 LGALS3BP ZFPL1 MKNK2 ENSG00000233203 NBN CDK9 DLGAP5 TMPO ZNF620 ENSG00000167774 PARP10 KEAP1 VGLL4 NMNAT3 AL031848.2 CLINT1 PLK1 IRGQ YWHAH ENSG00000281311
H1-0 PEX19 ATP6V0D1-DT GET1 ATAD3A CCDC14 SLC25A33 RPL26L1 GPBP1L1 PELP1-DT E2F1 TSSK6 PLRG1 ZNF148 ENSG00000283208 POLR3B RNASEH1 DPH1 ENSG00000240790 NKAPD1 NIT1 EFHD1 LRBA TPM1 ZNF524
DNAI4 MED11 NDUFAF2 RAD51B RIC8A LOC101927702 DNAJC10 ENSG00000226944 AL390066.1 RMRP UBE2B TAF4 CCT8 STK16 RNF19B CPSF1 NOL11 TIMM23B TBC1D31 ZNF747 PPDPF DNAAF5 PLCH1 FBXO45 ENSG00000225506
BCAT2 UBALD1 CDCA2 ZNF133 MTX2 TCTN2 BLCAP TRAF2 ENSG00000124593 UTP6 ETV4 MRPS5 THAP6 DPY19L1 ENSG00000267416 IVD MYH10 BBS10 CDK5RAP2 RPL17 CATSPERD ZNF789 AC010761.2 C21orf91 ZMYM4
SEC63 TTLL5 CCNK MCM5 AL138995.1 MEX3D FAM174C ALKBH4 AP3S2 NT5DC3 DNAJB12 RPL37A-DT JPT1 HDAC1 ACADSB DHRS13 GXYLT1 AC008686.1 ZAR1L ENSG00000258186 CLASRP JPX IFT140 SELENOM DRC8
CEP19 MRPL13 APBB2 CHAF1B TXNDC16 CCNY NUP93-DT ENSG00000265818 SUGP1 PCBD2 RNF38 ENSG00000253618 FIP1L1 MTMR10 HNRNPU EBF4 CDH13-AS2 PCAT7 SMC1A KPNA2 PNPO CHMP1A RBSN YIPF4 GNG4
MNS1 FTL GRN KARS1 RPS13 BRCA2 CES2 CST9 ATP6V1B2 EPHB4 TMBIM6 AUP1 DPH6 ENSG00000278013 NUDT1 AADAT INPP5K KDM7A-DT TBL1X ODF2 NDUFB3 PTGES2-DT ENSG00000111780 IGF2BP2 DENND4C
GNB1 ZNF726 CAPZA1 BCYRN1 MAP4K5 WDR91 TMEM126B PDS5B AC009403.2 UBXN1 LOC124903567 C11orf98 FAU ZNF12 URI1 SRP68 ATG4A ZNF569 HEXD ENSG00000215447 ENSG00000273106 ADCK2 OXA1L-DT GTF2F1 MBTPS1
GPT NDUFB6 NCOA5 RAB5IF BOLA1 ENSG00000275559 UHRF1 ZNF507 BMP2K ZNF584 DPH3 TSEN34 AC027644.3 FPGS MOK FAM3A DDB1 H2AC21 CNIH2 AXIN2 ATP6V1G2 ENSG00000244265 RPF1 PACSIN2 JUNB
BTG1 RELA MTIF2 UBAP2 CD19 CA5BP1 CREG1 EOLA2-DT MELTF-AS1 CEP44 ZMAT3 C9orf78 GINS1 EXTL3 EXOSC4 RABEP1 ENSG00000252139 HAUS5 SNX1 NECTIN2 EIF3E BYSL DNAJC7 ENSG00000282988 GNA13
HADHB RNF26 SP140L ZNF557 RABL2B RNF31 RNASEK-C17orf49 CX3CL1 VAMP1 GADD45B ELP6 PISD SNRPG SPRED1 SUCLA2 MAP2K2 EIF2B3 CEP20 BCS1L MCRIP2 EIF3K SMG1P3 TMEM79 MIR194-2HG TDP1
FIRRE HIST1H3C TOR1AIP1 SDHD ESAM AHI1-DT FMNL2 RBM33-DT FOXP4-AS1 APOLD1 ENSG00000275693 GPR107 DEDD2 CASTOR2 SARAF UAP1 ZNF684 WRAP73 SEPTIN7P13 BRIP1 ENSG00000228917 RP9 UBL5 ATP1A1 POLR2E
HS1BP3 CAB39 ZNF473 EGLN1 MRPL37 VMP1 SLC7A6OS TTL RASSF4 CEBPB-AS1 ENSG00000256028 SAP30BP PRRT1 AP000640.1 RPL27A TIMM8A FKRP FLJ30679 DDX5 MAML2 CTR9 CCNB2 MAPKAPK5 PANK3 FOXRED1
MICAL3 CASC2 PITPNM1 POLR1C ACAD11 SETD5 ELP5 TAF3 COPS2 ENSG00000255432 AC092431.1 DTL CDK5RAP1 C14orf119 RPS6 SLC16A6 STMN1 FMC1-LUC7L2 CFAP74 NAXD SBDSP1 MRPL11 SEC24B CFAP410 TFB2M
RNPS1 SNHG19 AC025766.1 SHLD1 AHDC1 PURB SLC12A6 CBX3 AC067930.1 ENSG00000258384 HSPA14 HTATSF1 IPO11 MYH9-DT TRIM11 SUMF2 NUFIP1 CCSAP DAP-DT TMEM11 PDXDC1 SCLT1 ZNF778 ZNF410 METTL1
SUCLA2-AS1 CHMP1B MRPS10 RRP15 HNRNPA2B1 ROMO1 CPNE3 COX6A1 PTCD1 TEAD1 SRRM5 TBX3 MYSM1 ANKRD13A GORASP2 C12orf75 COX10-DT CDK2 LAMTOR5-AS1 RPLP1 PPID LOC100419928 YJU2B ZMPSTE24 OTUD4
ZFP1 ERH COPE MIR4512 MAVS TMEM179B MFSD11 NOL3 HSPE1-MOB4 SLC12A4 C2CD4A TOX4 DPF2 AC118754.2 XTBD1 RPTOR EIF4A3 SECISBP2 SLC20A2 H2BC7 CLTCL1 RC3H1 TSLIG3B NXN PPFIA3
HBS1L SPCS2 NUSAP1 LINC00240 RALY ZNF511 ZNF461 MRPS26 ZNF140 GCN1 KLHL26 ENSG00000262304 IARS1 KIF20A LRRC47 C6orf120 MGRN1 AL590714.1 NOC4L GEMIN6 H3C12 MDH2 ZNF621 C19orf53 AL161729.1
AGFG2 ENSG00000226853 GALC SCAP NHP2 GLT8D2 PITPNC1 DDX31 ENSG00000227799 NEMF USP33 ELOVL5 NPDC1 RNF146 RBM8A AC211476.2 ENSG00000261459 FAT1 CEMIP TTC9B PABPN1 NUBPL ENSG00000258285 UBXN6 BBS4
RECQL TJP2 FOXM1 FOXO1 H4C16 GOLGA7 EPN1 ANKRD23 LOC105372295 POLE LRRC46 NRDC SLC35B2 MCM2 SCAMP1 ZSWIM1 SNAI1 PTPN2 ZFHX3-AS1 WDHD1 ATF7-NPFF KIAA0825 NUP37 ENSG00000274760 TREX2
USP10 BCL7C RNU5E-4P PPP1R16A INO80E SIRT3 SEPTIN5 ENSG00000224032 VAPA AGK-DT HNRNPDL DHX57 RPL23A ENSG00000239899 TOB1-AS1 IARS2 PABPC4 SLC7A6 CACYBP ENSG00000159239 TRIM71 TULP3 SPNS1 MPV17L2 ENSG00000212127
FGFR1OP2 MVD RNH1 TP53BP2 CKAP5 MAU2 FN3KRP ZNF200 TRA2B NCBP3 MAN1A2 NRDE2 NME6 MRPL1 VPS9D1 SH2B1 RALGAPB NPM1 TJAP1 GDF15 KMT5B SCNN1G ZNF830 ADSL EXOSC6
AC004771.3 ZNF35 ZNF382 ZMIZ1 STYXL1 SMG7-AS1 LOC124903031 STX16-NPEPL1 FAM8A1 IKZF5 INSR TLCD3B CCNB1 GLIS2-AS1 ABLIM1 SDR39U1 USP6NL VTRNA1-2 TRAPPC2L RNFT2 ENSG00000268230 RN7SKP114 PHGDH GAK KCNMB4
MRPS30 ZNF530 AC242426.3 ZNF574 ENSG00000258325 PGBD4 ZNRF1 WFDC3 C4BPB AC004233.2 PYGO2 RN7SL525P SLC39A13 FBXL12 GSE1 PSMA5 SEC22B LRRC41 METTL16 VAC14 ACOX2 EPM2AIP1 ARSK BCL2L2 ARHGAP4
MIF4GD-DT ZFYVE26 PRDM10 AP000347.2 WDR31 LIN9 CSTF2 ISG15 ENDOV HIPK1-AS1 WARS1 ANXA9 MON2 LRRC8B UGDH PHRF1 AC105137.2 ARHGAP28 MDN1 KDM4C CENPW LINC01126 EPS8 RBM33 RAB30-DT
R3HDM1 APLP2 FOXP4 SPAG1 ENSG00000254333 TMPOP2 ARHGAP11A HSF1 TEX38 RNF123 TMEM223 TMBIM4 TIMELESS APEX1 AC015912.3 GTF3C2-AS2 AC010913.1 LRRC37A5P BAZ2A AC025048.1 TMX2-CTNND1 BANP HSPH1 HCN3 PRKAA1
ENSG00000279283 AP003119.3 DDX41 ZC3H18 HNRNPLL AC087752.3 SETD6 SMURF2 ZFAND2A SRM ANAPC13 CPE SLC25A40 AC114271.1 ZNF324 TMED8 YAP1 INTS5 MTMR4 C2CD5 TRDMT1 KLF6 CTBP1 ZSCAN29 ANKUB1
PRR13 MAN1B1 CBX2 RAB40C NFKB2 RPL22L1 ENSG00000283590 HYCC1 EMC4 CEP120 AL080276.2 EPB41L2 NASP LRIG3-DT UGCG DNAJC2 NDUFB2 LAP3 SHLD2 ARMC8 ADAP2 DUSP3 POP4 PCYOX1L APIP
DHRS2 BCL2L12 TRIM44 LOC101929657 SMAD3 SCMH1-DT ASH2L FAH LRRFIP1 RCAN3 THAP8 FAM133B PRKCZ RHOT2 NME4 ENSG00000268750 ENSG00000261002 CLUH CST3 RPAP1 KLLN TRAK2 HECTD2 LZIC PAPOLA
TRAF7 HSPA12A EXOC3L1 ESPL1 ENSG00000274322 ARIH2 THAP7 AC245014.3 LTN1 ENSG00000253695 PRH1 HIRA MPC2 AC068205.2 PDE2A-AS1 CSRNP2 ZNF331 ALOX12P2 PIGW NSUN6 DOCK7 SWSAP1 STAM GPI DNM1
TRAPPC14 HSPA1A ENSG00000255136 RRS1-DT TBXAS1 FLT3LG COA8 DYNC1LI2-DT CRKL SIVA1 GPANK1 ING4 ENSG00000139323 SNORD15A CAMK1 KDM3B CFAP90 MAP3K9-DT GGA3 PUS10 ZNF185 OAF LOC100652758 ECSIT THUMPD1
PCED1A CARHSP1-DT C3orf38 ENSG00000259132 DPCD ZNF627 TEDC2 BAZ1B C17orf58 ZNF75A SLC27A5 AC016257.1 MMP15 ANLN SNRPA1-DT POLA2 KDM6A AL162386.2 MRPS30-DT AC091271.1 ENSG00000196741 BLTP2 LIME1 CDC20 PPM1D
RCC1 ZNF189 BLOC1S1 SMIM7 ENSG00000272980 SEC61B QTRT1 TGS1 SLC33A2 RUFY1 POLR1E TXNDC5 PDCD2 ZNF511-PRAP1 CHST11 EEF2 AL160035.1 ENSG00000267261 ENSG00000264300 DDX49 LRP11 USP20 WDR27 MISFA MTF1
KMT5A CREB5 FAM184A CLN6 RPS4Y1 FBXO8 ATP5F1E CSTF3 POLR2J SEMA7A EIPR1 ZNF136 MPDZ EIF4B TPD52L2 GLUD1P3 METTL13 CCDC121 ENSG00000273432 RPS16 HDAC8 ZNF799 NPM3 CCDC152 PSMD7-DT
RBM10 SRSF11 TM9SF3 WDR59 MRPL50 PRPF4 PHB2 ZNF76 TMEM183A RACGAP1 PNPT1 TRIM52 ZFYVE28 RNU5F-1 Z93241.1 SRCIN1 BORCS8 MCAT STAG3L5P POLE2 ENSG00000203709 ZER1 CREBL2 DNAJC8 NRIP1
CLN3 HMGCL ZWINT SVBP TPP1 TATDN2 KMT2C SPIRE2 LGR4 HINT3 CLPB ENSG00000273596 ENTPD7 CHAMP1 TUBA3FP LMF1 PPP1R3E ENSG00000176912 CCNT1 ERVK3-1 COG5 MIER2 SBF2-AS1 ENSG00000272617 PEDS1-UBE2V1
MIR762 ATP6V1H TYMS SLAIN1 PREX1 P2RX4 RPS10-NUDT3 METAP1 ACP1 SCAND1 ARHGEF39 LRRC74B TNRC18 ZFP36L2 CIT RPL18A MAGEA12 TRIM41 AC034102.3 NUDT8 TMEM91 CASP8 HTT CDK5RAP3 ZNF596
ZSCAN9 ENSG00000223546 PIEZO1 UBE2G2 ZNF263 PBX4 FOXA3 ODR4 ENSG00000258633 RETREG2 FAM227A TEFM TRIM4 ENSG00000255507 AL138831.1 METTL15 SLC60A2 STK35 EMC3 DHX37 DNAAF1 ANKS6 ENSG00000274430 LRRC8A LANCL2
ENSG00000273734 FRAS1 XRCC1 PROSER3 ERLEC1 CLASP1 AC000035.1 KCNK5 METTL25B GTF2IP12 PDZD11 CENPI LINC00355 NISCH ABHD14A-ACY1
